MEOX2 human tf ARCHS4 coexpression
Homo sapiens, Enrichr library ARCHS4 TFs Coexp

Set type: genes whose expression correlates most with the named gene across public RNA-seq samples
Resource: http://amp.pharm.mssm.edu/archs4

Genes (299):
MSRB3, OSR1, NRP2, CSPG4, FHL5, FUS, PLIN1, PAPSS1, DDX17, SNED1, ACIN1, GPIHBP1, NID1, USP32P3, ADAMTS9, HERC2P2, SVIL, THBS3, SPRY4, ITGA9, OLFML1, PNMA5, HSPA12A, EYA4, ATP8B2,
SORBS1, CNTNAP1, DPY19L2P1, ZCCHC24, KRAS, SKI, HOXD8, TNFRSF19, C1QTNF1, FBLN2, COL14A1, MYO1C, FZD4, FKBP10, CUL7, GPD1, ACADVL, AGTR2, EPB41L2, LAMC1, UBP1, COL4A5, SOSTDC1, TNNT3, MBTPS1,
MPDZ, EDNRA, DOCK1, ALCAM, HOXC11, LTBP3, FGFRL1, MAP4, HOXC8, SUN1, WWTR1, FBN2, SLC6A10P, HOXD3, RP6-24A23.6, OGN, VIM, DPY19L2, COL15A1, H6PD, OSR2, NFATC4, TEAD2, SMOC2, AQP1,
PALLD, PCDHGB1, EBF3, RSU1, TNMD, ADAMTS15, CRTAP, MPRIP, ARHGEF40, MAP3K12, MXRA5, FNDC1, DCAF8, CCNL2, LRRC38, FSTL1, ADGRA2, ADGRA3, COL21A1, HOXD10, HOXC4, TNS1, COL5A2, MARVELD1, PTMS,
FZD1, SEMA6C, AC009336.19, CAVIN1, YAP1, SPRY2, COL16A1, HTRA1, TNPO2, FGF11, EGFLAM, CCN4, TANC1, HOXB6, KAT2A, SLIT3, CLEC3B, COL3A1, CHD3, MRC2, CUX2, TMTC2, SELENON, TNS2, SRRM2,
LAMA4, BGN, SSC5D, IL17RD, ATN1, NPIPA1, TRARG1, TSPAN9, EPHA5, HOXB3, SERTAD4, CALCOCO1, MAGEA4, CPT1A, SMARCD3, LEP, GRIK3, KDM5C, AVPR1A, ANKRD26P1, ARHGEF17, CRLF1, ATP2B4, ARHGEF11, GLI1,
ALDH1A1, RNF144A, TPM2, ABL1, MMP2, EBF2, LRP1, NR2F1, PALMD, INTS3, GTF2I, DKK2, COL6A6, AMOTL1, DCAF6, IL13RA1, SGCD, ENPP6, LEMD3, CRABP2, DRGX, RASSF8, SYNPO, CILP2, QPCT,
HOXD4, SERPINH1, ALX4, POU4F2, NEURL1B, ITM2C, CTAG2, CDC50B, CBLB, HSPA12B, SHC1, OBSCN, SOHLH1, HOXC10, RPL12, PCOLCE, GFPT2, NR2F2, KANK4, INPPL1, SIX4, HOXC6, SACS, CTDSP2, PLEKHG1,
PPP1R3G, FIBCD1, WWC3, MTMR11, PRDM6, EMILIN3, SIX1, DVL3, CRTAC1, NEFL, GPC4, KANK2, MCTP2, SH3PXD2B, RARB, CDON, ECEL1, MCAM, TBX2, PRKACA, SPRY1, ITGA7, DDR2, TNXB, MXD4,
OGFRL1, DZIP1, ADAMTSL1, HSPB6, MDFI, SCARA5, TLN2, PRICKLE1, ANXA1, NRP1, CLCN4, GLT8D2, RTL9, PDE4A, NFIX, MEOX1, GAS1, THBS4, PKDCC, SLCO2A1, HOXD13, CILP, SRL, CDH11, HOXD9,
TIMP2, ZC3H11A, SCN4B, LAMA2, LAMB2, SH3PXD2A, POGLUT3, HOXD11, SSPN, EGFL6, PRRX1, ANGPTL2, TGFB2, KIF26B, RBFOX2, COL5A1, TRIL, PALM2AKAP2, ITIH5, LAMB1, AQP7, ISLR, MAST2, LTBP4, CHRDL1,
PIP5K1A, TLE1, PRKD3, DMPK, LHX4, FHL1, NXPH4, FMOD, DCHS1, SVEP1, PTK7, CACNA1H, COL9A3, AGTR1, KAZALD1, ANTXR1, CACNA2D3, WIF1, RARG, ADD3, EMP1, BOK, CACNA1G, ADAMTS2
